Organism: Mus musculus
Source: Gene Ontology annotations
Aspect: biological process
Evidence codes: IBA biological aspect of ancestor; IEA electronic annotation; ISO sequence orthology

Genes annotated directly (4):
- Lrpap1 (low density lipoprotein receptor-related protein associated protein 1): involved in, IBA; IEA; ISO
- Apoc3 (apolipoprotein C-III): involved in, IBA; ISO
- Apoc2 (apolipoprotein C2): involved in, IEA; ISO
- Apoc1 (apolipoprotein C-I): involved in, IBA; IEA; ISO

GO term: negative regulation of very-low-density lipoprotein particle clearance
Any process that decreases the rate, frequency or extent of very-low-density lipoprotein particle clearance. Very-low-density lipoprotein particle clearance is the process in which a very-low-density lipoprotein particle is removed from the blood via receptor-mediated endocytosis and its constituent parts degraded.
Identifier: GO:0010916
Synonyms: negative regulation of VLDL clearance; negative regulation of VLDL particle clearance
Parent terms: is a regulation of very-low-density lipoprotein particle clearance; is a negative regulation of lipoprotein particle clearance
Regulates: negatively regulates very-low-density lipoprotein particle clearance
